Organism: Homo sapiens
Source: Harmonizome dataset GO Cellular Component Annotations 2023
Set type: cellular component
Association: gene-cellular component associations from curated gene annotations
Measurement: association by literature curation

Genes (19):
- ATP5F1A (ATP synthase F1 subunit alpha)
- ATP5F1B (ATP synthase F1 subunit beta)
- ATP5F1C (ATP synthase F1 subunit gamma)
- ATP5F1D (ATP synthase F1 subunit delta)
- ATP5F1E (ATP synthase F1 subunit epsilon)
- ATP5F1EP2 (ATP synthase F1 subunit epsilon pseudogene 2)
- ATP5MC1 (ATP synthase membrane subunit c locus 1)
- ATP5MC2 (ATP synthase membrane subunit c locus 2)
- ATP5MC3 (ATP synthase membrane subunit c locus 3)
- ATP5ME (ATP synthase membrane subunit e)
- ATP5MF (ATP synthase membrane subunit f)
- ATP5MG (ATP synthase membrane subunit g)
- ATP5MGL (ATP synthase membrane subunit g like)
- ATP5MJ (ATP synthase membrane subunit j)
- ATP5MK (ATP synthase membrane subunit k)
- ATP5PB (ATP synthase peripheral stalk-membrane subunit b)
- ATP5PD (ATP synthase peripheral stalk subunit d)
- ATP5PF (ATP synthase peripheral stalk subunit F6)
- ATP5PO (ATP synthase peripheral stalk subunit OSCP)

Gene set: mitochondrial proton-transporting ATP synthase complex
A proton-transporting ATP synthase complex found in the mitochondrial membrane. (Gene Ontology, GO_0005753)
Link: http://amigo.geneontology.org/amigo/term/GO:0005753
